Organism: Gallus gallus
Source: Gene Ontology annotations
Aspect: cellular component
Further genes annotated only to more specific terms: 321
Evidence codes: IBA biological aspect of ancestor; IEA electronic annotation

Genes annotated directly (2):
- CHRNA9 (cholinergic receptor nicotinic alpha 9 subunit): part of, IBA
- CHRNA10 (cholinergic receptor, nicotinic, alpha 10 (neuronal)): part of, IBA

Genes annotated directly: part of, IEA (17):
A0A8V0Y8D1 PDZK1IP1 SLC30A1 SLC30A10 SLC30A2 SLC30A3 SLC30A4 SLC30A5 SLC30A6 SLC30A7 SLC30A8 SLC3A1 SLC6A19 SLC7A11 SLC7A5 SLC7A6 SLC7A9

GO term: transmembrane transporter complex
A transmembrane protein complex which enables the transfer of a substance from one side of a membrane to the other.
Identifier: GO:1902495
Parent terms: is a membrane protein complex; is a transporter complex
Child terms with annotated genes: monoatomic ion channel complex (218); respiratory chain complex I (39); respiratory chain complex III (9); respiratory chain complex IV (19); ATPase dependent transmembrane transport complex (38); mitochondrial pyruvate carrier complex (1)
